LINC01252
Homo sapiens, Enrichr library lncHUB lncRNA Co-Expression

Set type: genes whose expression correlates most with the named gene across public RNA-seq samples
Resource: https://amp.pharm.mssm.edu/lnchub/

Genes (100):
- ACCS (1-aminocyclopropane-1-carboxylate synthase homolog (inactive))
- AGAP5 (ArfGAP with GTPase domain, ankyrin repeat and PH domain 5)
- ANKRD36 (ankyrin repeat domain 36)
- ANKRD36B (ankyrin repeat domain 36B)
- ARID1B (AT-rich interaction domain 1B)
- ARL17A (ARF like GTPase 17A)
- ARL17B (ARF like GTPase 17B)
- ARRDC5 (arrestin domain containing 5)
- ATG16L2 (autophagy related 16 like 2)
- BAHCC1 (BAH domain and coiled-coil containing 1)
- BTBD18 (BTB domain containing 18)
- C11orf21 (chromosome 11 open reading frame 21)
- C6orf163 (chromosome 6 open reading frame 163)
- CARD8 (caspase recruitment domain family member 8)
- CCDC200 (coiled-coil domain containing 200)
- CCDC62 (coiled-coil domain containing 62)
- CD160 (CD160 molecule)
- CD33 (CD33 molecule)
- CD96 (CD96 molecule)
- CDK6 (cyclin dependent kinase 6)
- CHST12 (carbohydrate sulfotransferase 12)
- CNTRL (centriolin)
- CSF3R (colony stimulating factor 3 receptor)
- DNAH1 (dynein axonemal heavy chain 1)
- DNHD1 (dynein heavy chain domain 1)
- EBLN2 (endogenous Bornavirus like nucleoprotein 2)
- ETV6 (ETS variant transcription factor 6)
- FAM186B (family with sequence similarity 186 member B)
- FAM229A (family with sequence similarity 229 member A)
- GAB3 (GRB2 associated binding protein 3)
- GOLGA8H (golgin A8 family member H)
- GOLGA8K (golgin A8 family member K)
- GOLGA8N (golgin A8 family member N)
- GOLGA8O (golgin A8 family member O)
- GOLGA8Q (golgin A8 family member Q)
- GOLGA8R (golgin A8 family member R)
- GOLGA8T (golgin A8 family member T)
- GPR174 (G protein-coupled receptor 174)
- GRIFIN (galectin-related inter-fiber protein)
- HSH2D (hematopoietic SH2 domain containing)
- ITGA4 (integrin subunit alpha 4)
- KMT2A (lysine methyltransferase 2A)
- LINGO3 (leucine rich repeat and Ig domain containing 3)
- LRRC37A (leucine rich repeat containing 37A)
- LRRC37A2 (leucine rich repeat containing 37 member A2)
- LRRC37B (leucine rich repeat containing 37B)
- MACROH2A1 (macroH2A.1 histone)
- MDM4 (MDM4 regulator of p53)
- MPHOSPH9 (M-phase phosphoprotein 9)
- NFE2 (nuclear factor, erythroid 2)
- NKTR (natural killer cell triggering receptor)
- NPIPB13 (nuclear pore complex interacting protein family, member B13)
- NPIPB2 (nuclear pore complex interacting protein family member B2)
- NPIPB3 (nuclear pore complex interacting protein family member B3)
- NPIPB4 (nuclear pore complex interacting protein family member B4)
- NPIPB5 (nuclear pore complex interacting protein family member B5)
- NPIPB6 (nuclear pore complex interacting protein family member B6)
- NPIPB8 (nuclear pore complex interacting protein family member B8)
- NPIPB9 (nuclear pore complex interacting protein family member B9)
- NUTM2G (NUT family member 2G)
- OGT (O-linked N-acetylglucosamine (GlcNAc) transferase)
- OR13C4 (olfactory receptor family 13 subfamily C member 4)
- OR13D1 (olfactory receptor family 13 subfamily D member 1)
- PIKFYVE (phosphoinositide kinase, FYVE-type zinc finger containing)
- PNISR (PNN interacting serine and arginine rich protein)
- POLG2 (DNA polymerase gamma 2, accessory subunit)
- PRSS57 (serine protease 57)
- RAB37 (RAB37, member RAS oncogene family)
- RASGRP2 (RAS guanyl releasing protein 2)
- RBM26 (RNA binding motif protein 26)
- RGL4 (ral guanine nucleotide dissociation stimulator like 4)
- RSKR (ribosomal protein S6 kinase related)
- S100Z (S100 calcium binding protein Z)
- SEC31B (SEC31 homolog B, COPII component)
- SEPTIN6 (septin 6)
- SPDYE1 (speedy/RINGO cell cycle regulator family member E1)
- SPDYE17 (speedy/RINGO cell cycle regulator family member E17)
- SPDYE21 (speedy/RINGO cell cycle regulator family member E21)
- SPDYE3 (speedy/RINGO cell cycle regulator family member E3)
- SPDYE5 (speedy/RINGO cell cycle regulator family member E5)
- SPDYE6 (speedy/RINGO cell cycle regulator family member E6)
- SPDYE8 (speedy/RINGO cell cycle regulator family member E8)
- SPDYE9 (speedy/RINGO cell cycle regulator family member E9)
- SPN (sialophorin)
- TAS2R10 (taste 2 receptor member 10)
- TAS2R20 (taste 2 receptor member 20)
- TAS2R43 (taste 2 receptor member 43)
- TEC (tec protein tyrosine kinase)
- TEX52 (testis expressed 52)
- TRIM73 (tripartite motif containing 73)
- TSSK3 (testis specific serine kinase 3)
- TSSK4 (testis specific serine kinase 4)
- WDFY2 (WD repeat and FYVE domain containing 2)
- ZMYM6 (zinc finger MYM-type containing 6)
- ZNF26 (zinc finger protein 26)
- ZNF333 (zinc finger protein 333)
- ZNF445 (zinc finger protein 445)
- ZNF660 (zinc finger protein 660)
- ZNF70 (zinc finger protein 70)
- ZNF852 (zinc finger protein 852)
